PMC2761207__F1
Homo sapiens, Harmonizome dataset PFOCR Pathway Figure Associations 2024

Major pathway of the conversion of propionyl-CoA into succinyl-CoA in human cells (Pathway Figure Optical Character Recognition, )

Study: PMC2761207
Link: https://pfocr.wikipathways.org/figures/PMC2761207__F1.html
Set type: pathway
Association: protein-pathway associations extracted from figures in published literature
Measurement: association by literature curation

Genes (7):
CBL, MCEE, MMAA, MMAB, MMACHC, PCCA, PCCB
